Organism: Homo sapiens
Source: DSigDB
Evidence: text mining of abstracts

Genes named with it (1):
- CDT1 (chromatin licensing and DNA replication factor 1): PMID 20111907, 19757172, 20835928, 20835928, 21867604

Compound: vindesine
